Set: GOBP_ATRIAL_SEPTUM_MORPHOGENESIS
Species: Homo sapiens
Database: MSigDB 2026.2.Hs, GO biological process
Description: atrial septum morphogenesis
Exact source: GO:0060413

Members (11):
- NOTCH2 (notch receptor 2)
- SOX4 (SRY-box transcription factor 4)
- ACVR1 (activin A receptor type 1)
- NKX2-5 (NK2 homeobox 5)
- ZFPM1 (zinc finger protein, FOG family member 1)
- ISL1 (ISL LIM homeobox 1)
- HEY2 (hes related family bHLH transcription factor with YRPW motif 2)
- TGFB2 (transforming growth factor beta 2)
- TBX20 (T-box transcription factor 20)
- GATA4 (GATA binding protein 4)
- BMPR2 (bone morphogenetic protein receptor type 2)
